Organism: Homo sapiens
Source: DISEASES (Jensen lab), knowledge channel; confidence from 1 to 5

Genes annotated directly (2):
- LMNA (lamin A/C): confidence 5, MedlinePlus
- ZMPSTE24 (zinc metallopeptidase STE24): confidence 5, MedlinePlus

Term: mandibuloacral dysplasia
A bone development disease that is characterized by underdevelopment of the lower jaw and the collarbone, bone loss at the ends of the fingers and toes, skin degeneration, and partial lipodystrophy, a condition marked by selective loss of body fat from various areas of the body.
Identifier: DOID:0081127
Synonyms: GARD:11893; MIM:PS248370; ORDO:2457
Parent terms: is a bone development disease
